# excitatory synapse assembly

Organism: Canis lupus familiaris
Source: Gene Ontology annotations
Aspect: biological process
Evidence codes: IEA electronic annotation

The aggregation, arrangement and bonding together of a set of components to form an excitatory synapse.

Genes annotated directly: involved in, IEA (4):
NLGN1 LRRC4 GRID2 SRGAP2

Further genes annotated to more specific terms (8):
C1QL2 C1QL3 CSMD2 NLGN2 NRXN2 NRXN3 SHANK3 ZDHHC12

Identifier: GO:1904861
Synonyms: excitatory synapse formation
Parent terms: is a synapse assembly
Child terms with annotated genes: postsynaptic density assembly (8)
